Disease: Bartsocas-Papas syndrome
Species: Homo sapiens
Database: Orphanet rare diseases and associated genes
Description: Bartsocas-Papas syndrome is a rare, inherited, popliteal pterygium syndrome characterized by severe popliteal webbing, microcephaly, a typical face with short palpebral fissures, ankyloblepharon, hypoplastic nose, filiform bands between the jaws and facial clefts, oligosyndactyly, genital abnormalities, and additional ectodermal anomalies (i.e. absent hair, eyebrows, lashes, nails). It is often fatal in the neonatal period, but patients living until childhood have been reported.
Identifier: ORPHA:1234
Parent terms: is a Popliteal pterygium syndrome; is a Syndromic eyelid coloboma; is a Ectodermal dysplasia syndrome; is a Lethal multiple congenital anomalies/dysmorphic syndrome; is a Genetic lethal multiple congenital anomalies/dysmorphic syndrome

Associated genes (1):
- RIPK4 (receptor interacting serine/threonine kinase 4): disease-causing germline mutation(s) (loss of function), PMID:22197488 PMID:22197489
